MTCP1 (Homo sapiens): relations recorded in curated interaction databases

MTCP1 interacts with AKT1 (BIND/BioGRID/HPRD) [PMID 10983986, 11707444]; AKT2 (BioGRID/HPRD) [PMID 10983986, 11707444]; APP (BioGRID) [PMID 21832049]; ATF2 (BIND) [PMID 15546613]; CTCF (BIND) [PMID 15669143]; E2F1 (BIND) [PMID 11799066, 11799067]; E2F2 (BIND) [PMID 11799066]; E2F3 (BIND) [PMID 11799066]; E2F4 (BIND) [PMID 11799066, 11799067, 15525513, 15782160]; ELAVL1 (BioGRID) [PMID 19322201]; EWSR1 (BioGRID/HPRD) [PMID 16189514]; H3-3A (BIND) [PMID 15669143]; H3-3B (BIND) [PMID 15669143]; JUN (BIND) [PMID 15546613]; POLR2A (BIND) [PMID 15899964]; RBL1 (BIND) [PMID 11799066]; RBL2 (BIND) [PMID 11799066, 15525513]; TAF1 (BIND) [PMID 15899964].